Organism: Danio rerio
Source: Gene Ontology annotations
Aspect: biological process
Evidence codes: IBA biological aspect of ancestor; IEA electronic annotation

Genes annotated directly (3):
- c2cd5 (C2 calcium dependent domain containing 5): involved in, IEA
- syt3 (synaptotagmin III): involved in, IBA
- syt9a (synaptotagmin IXa): involved in, IBA

Further genes annotated to more specific terms (8):
syt11a, syt11b, syt13, syt1a, syt2a, syt2b, syt5b, syt7a

GO term: positive regulation of vesicle fusion
Any process that activates or increases the frequency, rate or extent of vesicle fusion.
Identifier: GO:0031340
Synonyms: up regulation of vesicle fusion; up-regulation of vesicle fusion; upregulation of vesicle fusion
Parent terms: is a positive regulation of organelle organization; is a regulation of vesicle fusion; is a positive regulation of transport
Regulates: positively regulates vesicle fusion
Child terms with annotated genes: positive regulation of synaptic vesicle fusion to presynaptic active zone membrane (8)
